Organism: Danio rerio
Source: FishEnrichr library Phenotype GeneRIF
Set type: genes linked to the term through PubMed papers that mention both

Genes (19):
ccr7, ctnnb1, frzb, fto, fzd7a, gpc4, gsk3ba, mcamb, mcc, prickle1a, ptk7b, ror2, sfrp2, wls, wnt11, wnt5b, wnt9a, zic3, znf703

Gene set: non-canonical Wnt signaling pathway
